GOBP_RIBOFLAVIN_TRANSPORT
Mus musculus, MSigDB 2026.2.Mm, GO biological process

riboflavin transport

Exact source: GO:0032218

Members (7):
- Abcg2 (ATP binding cassette subfamily G member 2 (Junior blood group))
- Abcg3 (ATP binding cassette subfamily G member 3)
- Rtbdn (retbindin)
- Slc22a14 (solute carrier family 22 (organic cation transporter), member 14)
- Slc52a2 (solute carrier protein 52, member 2)
- Slc52a3 (solute carrier protein family 52, member 3)
- Tmem237 (transmembrane protein 237)
